# GRAP2

Organism: Homo sapiens
Source: Harmonizome dataset Pathway Commons Protein-Protein Interactions
Set type: interacting protein
Association: protein-protein associations from low-throughput or high-throughput protein-protein interaction data
Measurement: association by data aggregation

GRB2-related adaptor protein 2. This gene encodes a member of the GRB2/Sem5/Drk family. This member is an adaptor-like protein involved in leukocyte-specific protein-tyrosine kinase signaling. Like its related family member, GRB2-related adaptor protein (GRAP), this protein contains an SH2 domain flanked by two SH3 domains. This protein interacts with other proteins, such as GRB2-associated binding protein 1 (GAB1) and the SLP-76 leukocyte protein (LCP2), through its SH3 domains. Multiple alternatively spliced transcript variants encoding distinct isoforms have been found for this gene. [provided by RefSeq, Apr 2014] (NCBI Entrez Gene Database, 9402)

Genes (357):
LAX1, FGF6, ADAP1, NLRC4, AKT3, PIK3R5, CABLES1, BTK, PRSS1, PDPK1, FER, CAMTA1, GNG7, FCGR2A, ALB, CDC42, KRT5, CD8B, KLB, RERG, CLCA2, PIK3CD, TRB, HLA-DRB5, TRBC1,
GJC2, SHC1, GNG8, HLA-DRA, CNTRL, HLA-A, CRKL, FGF9, HBA2, PIP5K1C, TEC, WAS, SOS2, GABBR1, RBPMS, ABI2, HLA-DQB2, NCK1, PDGFA, ARAP3, BBC3, CFB, KLRK1, NCKAP1, USP8,
AGA, HLA-DQA2, GNGT2, DMD, CD19, BTC, NRG1, RAB11B, SOS1, KRT16, OR3A2, KHDRBS1, PIK3R2, IGDCC4, CPSF6, SPATA31A7, LAT, RAC1, AP4E1, VEGFA, CYFIP2, FGF18, NRG3, ITPR1, PLA2G4F,
HSP90AA1, PIP5K1B, ITPR2, GSN, GNG13, DOK1, PTPN23, TRAT1, PHC3, PDZRN4, APOA2, LCP2, CNOT1, CEP44, IGHE, FGFR3, CEP43, CSF1R, RANBP2, HLA-DRB1, AXL, KL, AP1M1, FN1, RESF1,
ITK, PDGFRA, FGFR1OP2, CYTH3, IGLC3, KRT13, DNM2, VAV1, PPBP, APOC3, ITGB5, TRAC, PAK2, NPHS1, IGKV4-1, SORBS3, KRT6A, APOA1, SHB, KIT, GNB4, FGFR4, FGF22, PF4V1, CYTH2,
IGLC6, APOC1, TIAM1, KRTAP4-12, IGHG4, PTPN11, PLAG1, APC, SCN5A, SCAF1, PIK3R6, RACK1, FGF4, SPAST, FGF17, PEG3, GNB2, GNG3, DCD, TTPAL, KRT6B, TRBV12-3, EPS8, MTOR, AMPD3,
FGF16, DICER1, HRAS, APOE, PIK3AP1, IGKC, MYLK3, GNG12, ZBTB7B, GCN1, ITIH1, PIK3R3, NCOA3, OR2T6, KLRC2, MIA2, PRSS3, FCGR3A, FGA, YWHAE, IGLC1, CDC37, HPX, PDGFRB, TLN2,
APOA4, AR, CBL, KDR, HLA-DRB3, GNGT1, PIK3R1, GNG2, CD86, FASLG, DDB1, FGFR1, SGK1, STAMBP, FYN, PDE4B, ST13, AKT1, ITPR3, MAP3K1, ZMYM2, BLNK, PCDH1, CUX1, IRS2,
RASA1, SLA2, CACNA1I, SERPING1, CDC45, SGO2, KRT14, LRRFIP1, TRAPPC11, B2M, TTN, PIK3CB, FRS2, UBC, FGF23, HP, BEND5, ERBB4, KRT10, NRG2, WASF2, HLA-E, SRC, PRKCQ, GAB1,
TRA, CRK, CD28, EGF, CD247, GNG5, FGF20, TXK, F7, EREG, KITLG, KLRD1, THRAP3, FGF10, MAP3K7, MYL4, CFD, PRPH2, IGHG2, ERBB3, FGF8, GNB5, MYO18A, KRT9, NCK2,
KRT1, HBEGF, RYR2, ARHGEF4, CST3, KCNMA1, SACS, TSC22D1, LDB3, CD4, CRB1, DGKG, ARF6, HLA-DRB4, GNG10, BRK1, CD3E, PLCG1, FYB1, CD8A, IGHG1, BCR, LAT2, CD80, OBSL1,
GAB2, SH3BP5, QTRT2, CFH, DERL1, PALB2, GNB3, APOC2, FGF3, IGHG3, ITGA2, CCNDBP1, HLA-DQB1, NRAS, EGFR, PIP5K1A, PIK3CA, ABI1, JARID2, TYROBP, TRIM24, ATM, SLC1A5, SLC9A8, FGF2,
CD3G, FCGR1A, GNG11, PAK1, FGF1, KIAA0232, ZAP70, HLA-DQA1, SETX, TTR, GARIN5B, FGFR2, NRG4, FGF19, HLA-DPB1, GAB3, TREM2, GNG4, CDCP1, SLC25A13, RANBP3, ASAP1, PCED1B, OR8D2, RLF,
AHSG, GNB1, WASF1, CD3D, MAP4K1, VAV2, DCC, ERBB2, HLA-DPA1, PDGFB, LYN, EXOC6, AKT2, F2, LCK, FGF5, KLK3, CHKB, GFAP, IGLC2, HNRNPK, ADRA1B, PIK3CG, FGF7, ZNF232,
SH2D2A, SYK, CYTH1, IGKV1-5, CROT, IRS1, ZNF292

Link: http://www.ncbi.nlm.nih.gov/gene/9402
